Transcription factor: ZNF75D (zinc finger protein 75D)
Species: Homo sapiens
Database: ChEA3 tissue library, endocrine glands
Content: genes co-expressed with the factor in samples of this tissue

Co-expressed genes (300):
FANCL, COX7CP1, TCAIM, RP11-467H10.1, NUDT16L2P, PRSS46P, RP11-82O19.2, CTA-246H3.11, IKBKE, NTAN1P2, RP11-545M17.3, ZNF248, AC069154.4, RPL35P6, HK3, FGL1, RBMXL2, FCGR3A, BANF1P4, RPL7L1P9, RP11-466C23.5, RP11-439E19.6, RPL21P44, RHOXF1, CXCR2P1,
RP11-814E24.3, GIMAP1, HPGDS, SYF2P2, AC015688.3, RP1-121G13.3, RP11-139K1.2, SIGLEC9, RP11-40B20.1, RP11-501C14.7, ELMO2, MTND1P11, SPIC, RUBCNL, RP11-1319K7.1, RP11-195E2.2, GLULP3, CD200R1, MTND6P7, WDR45BP1, SNHG28, SKP1P1, TMIGD3, GPBAR1, LGALS9B,
DOK2, PRTFDC1, CYP2A6, CDH12P2, DCLRE1CP1, RP11-175P19.2, HSPE1P27, RP11-136I14.3, FOLR2, SIGLEC14, HESX1, MIA-RAB4B, ZNF479, CD200R1L, SIGLEC29P, ARHGAP25, RP11-157J24.1, UBE2V2P2, ADGRE4P, OR10AE1P, GABRA6, EBI3, AC005017.2, FES, RP11-1195F20.7,
WBP1LP7, SEPTIN7P5, KRTAP4-11, RP11-458I7.1, CTD-2370N5.3, PRELID3BP3, TKTL1, DAB2, RP4-717M23.2, IRF8, ZRSR2P1, ZDHHC11, HNRNPA1P31, GPR84, TASL, CMKLR1, DEF6, GTF2H2C_2, GAB3, SNRPCP4, AC074141.1, RNASE1, AP000705.8, RP3-497J21.1, PHB1P19,
HPRT1, GNGT2, JAML, APBB1IP, UBE2Q2P6, CYP2T1P, PIP5K1P2, RP5-1009N12.1, RP11-754I20.3, CRYBB1, HNMT, EPC2, LINC00265-2P, CTD-2313J17.3, GPR34, RPL7P16, PHB1P7, RNFT1P3, HMG20A, RPL31P12, APH1B, RP11-188C12.2, RP4-595K12.2, HMGB3P23, GSTP1P1,
ABCA11P, OXT, PPATP1, RP11-364P2.2, SIGLEC12, RPSAP60, VPS8, CTD-2311A18.1, PALD1, GLRA2, PWP2, ARFGAP3, ST6GALNAC4P1, HAVCR2, DYNAP, DUTP8, PLCB2, LILRB2, ACTG1P10, TMEM14DP, CREG1, RARS1P1, PROZ, CIR1P2, KBTBD7,
FEZ1, MTCO1P17, RPL7P41, KRT8P48, RP11-415D17.1, MARCHF1, MLLT10, NPM1P17, OR2AF1P, CEACAM4, SH3GL1P3, EXTL1, RP11-534I8.1, C22orf42, ATP6V1G1P7, AL031601.4, ARHGEF7, P2RY10BP, SNX19P1, STX7, OR2T2, RAB1A, TTC21A, CTBS, RAB40AL,
PP2D1, ETV7, CTD-2139B15.1, RP4-756H11.5, ODF1, RP11-213G2.3, NCK1, LRRC39, EIF4A2P3, KRT8P41, KRT18P26, HMGB1P3, CYBB, C1QL3, STAG3, RNF130, TUBGCP3, UBE3B, NME9, RPSAP2, KLKP1, CT45A7, GIT2, OR5K2, RP13-104F24.3,
CEACAM21, CTD-2537I9.19, RP11-444J21.2, RAB40A, AVP, CH17-64J14.4, TAS2R31, RP11-312A15.3, RPL36AP10, RP11-392A14.9, CMTR2, LAGE3P1, NECAP2, NPL, PGK2, SLC35B3, SUPT20HL2, ZNF655, CD300A, ZNF12, WDR37, LCP1, ATP5PDP4, WASF4P, TMSB4XP2,
RP11-215D10.1, ALG13, VNN1, LILRA2, MESP2, CD5L, SLC15A5, VN1R71P, RP11-274B18.3, AASDH, C1orf162, HNRNPA3P4, HRH2, HLA-T, MROH9, SNX5, RANP8, TBX19, AC027612.3, IFI44L, KRT18P5, MSTO1, RTP1, CARD6, RP11-134E15.1,
IGSF21, ZCCHC8, ORMDL1, NIPSNAP3B, GAGE12E, ITSN1, BTRC, APOBR, AC006028.11, AMY2B, OASL, OSBPL1A, RP11-507K13.4, WI2-89927D4.1, FOXR1, CTD-3018O17.6, AC002056.3, KRTAP4-7, RCBTB2, SPRED1, DRG2, MTND5P15, NRF1, FGD2, CCSAP,
IFNW1, OFCC1, RNF212B, RP11-139E19.2, HACL1, MARK3P1, GUSB, WDR11, CTD-2510F5.6, LIPT1P1, RIPK3, SEC24C, NRROS, CT45A10, HSF2BP, KLHL9, RP4-814D15.2, VDAC1P10, RPL35AP3, MTSS1, RP11-382A20.1, DISP1, OXSM, NRBF2P3, TPM3P7
